Establishment of Sister Chromatid Cohesion
Homo sapiens, miEAA, miRPathDB Reactome mature

microRNAs (8):
hsa-miR-515-3p, hsa-miR-193b-3p, hsa-miR-92a-3p, hsa-miR-1911-5p, hsa-miR-519e-3p, hsa-miR-33b-3p, hsa-miR-371b-3p, hsa-miR-371a-3p
